Organism: Xenopus tropicalis
Source: Gene Ontology annotations
Aspect: molecular function
Evidence codes: IEA electronic annotation

Genes annotated directly (1):
- cd40lg: enables, IEA

GO term: CD40 receptor binding
Binding to CD40, a receptor found on the surface of all B-lymphocytes.
Identifier: GO:0005174
Parent terms: is a tumor necrosis factor receptor superfamily binding
